# Joubert syndrome 24

Organism: Xenopus tropicalis
Source: Alliance of Genome Resources disease annotations
Evidence codes: IEA electronic annotation

A Joubert syndrome characterized by delayed psychomotor development and molar tooth sign on brain MRI that has material basis in homozygous mutation in the TCTN2 gene on chromosome 12q24.

Associated genes (1):
- tctn2 (tectonic family member 2): implicated via orthology, IEA based on TCTN2 (Hsa)

Identifier: DOID:0110993
Synonyms: JBTS24
Parent terms: is a Joubert syndrome
